Organism: Mus musculus
Source: Gene Ontology annotations
Aspect: biological process
Evidence codes: IBA biological aspect of ancestor; IDA direct assay; IEA electronic annotation; IMP mutant phenotype; ISA sequence alignment; ISO sequence orthology; ISS sequence or structural similarity

Genes annotated directly (13):
- Akr1c20 (aldo-keto reductase family 1, member C20): acts upstream of or within, ISA PMID:12562828
- Akr1c21 (aldo-keto reductase family 1, member C21): acts upstream of or within, ISA PMID:12562828
- Akr1c6 (aldo-keto reductase family 1, member C6): involved in, IDA PMID:12562828
- Cyp51 (cytochrome P450, family 51): involved in, ISS; IEA; ISO
- Dapl1 (death associated protein-like 1): acts upstream of or within, IMP (occurs in Leydig cell) PMID:34535743
- Dhrs11 (dehydrogenase/reductase 11): involved in, IEA; ISO
- Fdxr (ferredoxin reductase): involved in, IBA
- Hsd17b3 (hydroxysteroid (17-beta) dehydrogenase 3): involved in, IBA; ISO
- Hsd3b2: involved in, IEA; ISS; IBA
- Inhba (inhibin beta-A): acts upstream of or within, IMP PMID:32954300
- Lss (lanosterol synthase): involved in, ISS; IEA; ISO
- Srd5a2: acts upstream of or within, IMP PMID:11606430 | involved in, ISO; IEA
- Tspo (translocator protein): involved in, ISO; IEA

Genes annotated directly: involved in, IEA; IBA (7):
- Hsd3b1
- Hsd3b3
- Hsd3b4
- Hsd3b5
- Hsd3b6
- Hsd3b9
- Star (steroidogenic acute regulatory protein)

Genes annotated directly: involved in, IEA (5):
- Hsd17b7 (hydroxysteroid (17-beta) dehydrogenase 7)
- Hsd3b7
- Nsdhl
- Sdr42e1 (short chain dehydrogenase/reductase family 42E, member 1)
- Sdr42e2 (short chain dehydrogenase/reductase family 42E, member 2)

Genes annotated directly: involved in, ISO (5):
- Cyp11a1 (cytochrome P450, family 11, subfamily a, polypeptide 1)
- Cyp11b1 (cytochrome P450, family 11, subfamily b, polypeptide 1)
- Cyp17a1 (cytochrome P450, family 17, subfamily a, polypeptide 1)
- Scp2 (sterol carrier protein 2, liver)
- Srd5a1

Further genes annotated to more specific terms (60):
Acat2, Akr1c14, Apoa1, Arv1, Bmpr1b, Cacna1h, Ces1a, Ces1e, Ces1f, Cftr, Ch25h, Crh, Cyp11b2, Cyp19a1, Cyp21a1, Cyp24a1, Cyp27a1, Cyp27b1, Cyp2r1, Cyp3a13, Dhcr24, Dhcr7, Ebp, Faxdc2, Fdft1,
Fdps, G6pd2, G6pdx, Gm2044, Hmgcr, Hmgcs1, Hsd11b1, Hsd17b1, Hsd17b12, Hsd17b2, Hsd17b6, Hsd17b8, Hsdl1, Idi1, Insig1, Insig2, Lbr, Lipa, Med1, Msmo1, Mvd, Mvk, Npc1l1, Pmvk, Rdh1,
Rdh16, Rdh16f2, Rdh19, Rdh8, Rdh9, Sc5d, Scarb1, Sqle, Stard3, Tm7sf2

GO term: steroid biosynthetic process
The chemical reactions and pathways resulting in the formation of steroids, compounds with a 1,2,cyclopentanoperhydrophenanthrene nucleus; includes de novo formation and steroid interconversion by modification.
Identifier: GO:0006694
Synonyms: steroid anabolism; steroid biosynthesis; steroid formation; steroid synthesis; steroidogenesis
Parent terms: is a steroid metabolic process; is a lipid biosynthetic process
Child terms with annotated genes: sterol biosynthetic process (35); vitamin D biosynthetic process (5); testosterone biosynthetic process (7); steroid hormone biosynthetic process (41); androst-4-ene-3,17-dione biosynthetic process (1)
